# PMC9685809-DataSheet 1.pdf-3-EPAS1 EPAS1

Organism: Homo sapiens
Source: Enrichr library Rummagene transcription factors
Set type: gene sets mined from supplementary tables of open-access papers
Resource: https://rummagene.com/

Genes (38):
- FGFR4 (fibroblast growth factor receptor 4)
- FANCC (FA complementation group C)
- EZR (ezrin)
- FGFR3 (fibroblast growth factor receptor 3)
- FANCA (FA complementation group A)
- ETV6 (ETS variant transcription factor 6)
- ERCC5 (ERCC excision repair 5, endonuclease)
- FANCI (FA complementation group I)
- EZH2 (enhancer of zeste 2 polycomb repressive complex 2 subunit)
- ETV5 (ETS variant transcription factor 5)
- EWSR1 (EWS RNA binding protein 1)
- FANCM (FA complementation group M)
- FANCG (FA complementation group G)
- ETV1 (ETS variant transcription factor 1)
- FGFR1 (fibroblast growth factor receptor 1)
- ERCC2 (ERCC excision repair 2, TFIIH core complex helicase subunit)
- EXT1 (exostosin glycosyltransferase 1)
- EPHA3 (EPH receptor A3)
- FANCD2 (FA complementation group D2)
- EPHA2 (EPH receptor A2)
- ERCC4 (ERCC excision repair 4, endonuclease catalytic subunit)
- ESR1 (estrogen receptor 1)
- FANCE (FA complementation group E)
- ETV4 (ETS variant transcription factor 4)
- ERBB4 (erb-b2 receptor tyrosine kinase 4)
- FAT1 (FAT atypical cadherin 1)
- FANCL (FA complementation group L)
- EXT2 (exostosin glycosyltransferase 2)
- FANCF (FA complementation group F)
- ERCC1 (ERCC excision repair 1, endonuclease non-catalytic subunit)
- ERBB3 (erb-b2 receptor tyrosine kinase 3)
- EPCAM (epithelial cell adhesion molecule)
- FGFR2 (fibroblast growth factor receptor 2)
- FH (fumarate hydratase)
- FBXW7 (F-box and WD repeat domain containing 7)
- ERCC3 (ERCC excision repair 3, TFIIH core complex helicase subunit)
- EPHA5 (EPH receptor A5)
- FGF19 (fibroblast growth factor 19)

Study: PMC9685809
